Organism: Homo sapiens
Source: Enrichr library Rare Diseases GeneRIF Gene Lists
Set type: genes associated with a disease
Resource: https://www.ncbi.nlm.nih.gov/gene/about-generif

Genes (66):
MSH6, NBN, CDK2, FH, ADIPOQ, PARD3B, BCL2, RASGRP1, XRCC6, GSTT1, CFHR1, FEN1, MTHFR, DICER1, MDM4, PBRM1, MDM2, BLM, IGFBP3, ATM, CAVIN3, BRCA2, SLC19A1, KCNIP4, BRIP1,
GSTM1, UBE2Q2, MSH2, IGF1, CYP2W1, PHF6, ABCG2, ERBB2, ABCB1, BIRC5, PARP1, SLC13A1, NOTCH3, FANCC, IGF2, RAF1, ABCC1, VDR, MIR101-1, CDK9, GSTP1, IL6, XRCC1, RASSF1, PTGES3,
UGT2B17, STAT3, CCND1, PALB2, TP53, PTEN, ARHGAP24, MLH1, TGFB1, BRCA1, CDKN2A, FANCD2, CFHR3, MVP, SLX4, CASP3

Gene set: Breast cancer childhood
